PALB2
Homo sapiens, Harmonizome dataset Pathway Commons Protein-Protein Interactions

partner and localizer of BRCA2. This gene encodes a protein that may function in tumor suppression. This protein binds to and colocalizes with the breast cancer 2 early onset protein (BRCA2) in nuclear foci and likely permits the stable intranuclear localization and accumulation of BRCA2. [provided by RefSeq, Jul 2008] (NCBI Entrez Gene Database, 79728)

Link: http://www.ncbi.nlm.nih.gov/gene/79728
Set type: interacting protein
Association: protein-protein associations from low-throughput or high-throughput protein-protein interaction data
Measurement: association by data aggregation

Genes (149):
- ADRA1B (adrenoceptor alpha 1B)
- AGA (aspartylglucosaminidase)
- AHSG (alpha 2-HS glycoprotein)
- ALB (albumin)
- AMPD3 (adenosine monophosphate deaminase 3)
- AP1M1 (adaptor related protein complex 1 subunit mu 1)
- AP4E1 (adaptor related protein complex 4 subunit epsilon 1)
- APOA1 (apolipoprotein A1)
- APOA2 (apolipoprotein A2)
- APOA4 (apolipoprotein A4)
- APOC1 (apolipoprotein C1)
- APOC2 (apolipoprotein C2)
- APOC3 (apolipoprotein C3)
- APOE (apolipoprotein E)
- ATM (ATM serine/threonine kinase)
- BACH1 (BTB domain and CNC homolog 1)
- BBC3 (BCL2 binding component 3)
- BRCA1 (BRCA1 DNA repair associated)
- BRCA2 (BRCA2 DNA repair associated)
- BRIP1 (BRCA1 interacting DNA helicase 1)
- CABLES1 (Cdk5 and Abl enzyme substrate 1)
- CACNA1I (calcium voltage-gated channel subunit alpha1 I)
- CAMTA1 (calmodulin binding transcription activator 1)
- CAPN1 (calpain 1)
- CDC45 (cell division cycle 45)
- CDCP1 (CUB domain containing protein 1)
- CEP44 (centrosomal protein 44)
- CFB (complement factor B)
- CFD (complement factor D)
- CFH (complement factor H)
- CHKB (choline kinase beta)
- CLCA2 (chloride channel accessory 2)
- CNOT1 (CCR4-NOT transcription complex subunit 1)
- CRB1 (crumbs cell polarity complex component 1)
- CROT (carnitine O-octanoyltransferase)
- CST3 (cystatin C)
- DCC (DCC netrin 1 receptor)
- DCD (dermcidin)
- DDB1 (damage specific DNA binding protein 1)
- DERL1 (derlin 1)
- DGKG (diacylglycerol kinase gamma)
- DICER1 (dicer 1, ribonuclease III)
- DMD (dystrophin)
- EXOC6 (exocyst complex component 6)
- F2 (coagulation factor II, thrombin)
- F7 (coagulation factor VII)
- FGA (fibrinogen alpha chain)
- FN1 (fibronectin 1)
- GABBR1 (gamma-aminobutyric acid type B receptor subunit 1)
- GARIN5B (golgi associated RAB2 interactor family member 5B)
- GCN1 (GCN1 activator of EIF2AK4)
- GFAP (glial fibrillary acidic protein)
- GJC2 (gap junction protein gamma 2)
- GRAP2 (GRB2 related adaptor protein 2)
- GSN (gelsolin)
- H2AX (H2A.X variant histone)
- HBA2 (hemoglobin subunit alpha 2)
- HNRNPC (heterogeneous nuclear ribonucleoprotein C)
- HP (haptoglobin)
- HPX (hemopexin)
- IGDCC4 (immunoglobulin superfamily DCC subclass member 4)
- IGHG1 (immunoglobulin heavy constant gamma 1 (G1m marker))
- IGKC (immunoglobulin kappa constant)
- ITGA2 (integrin subunit alpha 2)
- ITGB5 (integrin subunit beta 5)
- ITIH1 (inter-alpha-trypsin inhibitor heavy chain 1)
- JARID2 (jumonji and AT-rich interaction domain containing 2)
- KCNMA1 (potassium calcium-activated channel subfamily M alpha 1)
- KIAA0232 (KIAA0232)
- KLK3 (kallikrein related peptidase 3)
- KRT1 (keratin 1)
- KRT10 (keratin 10)
- KRT13 (keratin 13)
- KRT14 (keratin 14)
- KRT16 (keratin 16)
- KRT5 (keratin 5)
- KRT6A (keratin 6A)
- KRT6B (keratin 6B)
- KRT9 (keratin 9)
- LAT (linker for activation of T cells)
- LDB3 (LIM domain binding 3)
- LMNA (lamin A/C)
- MIA2 (MIA SH3 domain ER export factor 2)
- MORF4L1 (mortality factor 4 like 1)
- MORF4L2 (mortality factor 4 like 2)
- MYL4 (myosin light chain 4)
- MYLK3 (myosin light chain kinase 3)
- NCOA3 (nuclear receptor coactivator 3)
- NLRC4 (NLR family CARD domain containing 4)
- NPHS1 (NPHS1 adhesion molecule, nephrin)
- OBSL1 (obscurin like cytoskeletal adaptor 1)
- OR2T6 (olfactory receptor family 2 subfamily T member 6)
- OR3A2 (olfactory receptor family 3 subfamily A member 2)
- OR8D2 (olfactory receptor family 8 subfamily D member 2)
- PCDH1 (protocadherin 1)
- PCED1B (PC-esterase domain containing 1B)
- PCNA (proliferating cell nuclear antigen)
- PDE4B (phosphodiesterase 4B)
- PDS5B (PDS5 cohesin associated factor B)
- PDZRN4 (PDZ domain containing ring finger 4)
- PEG3 (paternally expressed 3)
- PF4V1 (platelet factor 4 variant 1)
- PHC3 (polyhomeotic homolog 3)
- PLA2G4F (phospholipase A2 group IVF)
- PLAG1 (PLAG1 zinc finger)
- POLH (DNA polymerase eta)
- PPBP (pro-platelet basic protein)
- PRSS1 (serine protease 1)
- PRSS3 (serine protease 3)
- QTRT2 (queuine tRNA-ribosyltransferase accessory subunit 2)
- RAD51 (RAD51 recombinase)
- RAD51AP1 (RAD51 associated protein 1)
- RAD51B (RAD51 paralog B)
- RAD51C (RAD51 paralog C)
- RAD51D (RAD51 paralog D)
- RANBP2 (RAN binding protein 2)
- RANBP3 (RAN binding protein 3)
- RBBP8 (RB binding protein 8, endonuclease)
- RESF1 (retroelement silencing factor 1)
- RLF (RLF zinc finger)
- RPA1 (replication protein A1)
- RYR2 (ryanodine receptor 2)
- SACS (sacsin molecular chaperone)
- SCAF1 (SR-related CTD associated factor 1)
- SCN5A (sodium voltage-gated channel alpha subunit 5)
- SERPING1 (serpin family G member 1)
- SETX (senataxin)
- SGO2 (shugoshin 2)
- SH3BP5 (SH3 domain binding protein 5)
- SLA2 (Src like adaptor 2)
- SLC1A5 (solute carrier family 1 member 5)
- SLC25A13 (solute carrier family 25 member 13)
- SLC9A8 (solute carrier family 9 member A8)
- SORBS3 (sorbin and SH3 domain containing 3)
- SPAST (spastin)
- SPATA31A7 (SPATA31 subfamily A member 7)
- ST13 (ST13 Hsp70 interacting protein)
- THRAP3 (thyroid hormone receptor associated protein 3)
- TIAM1 (TIAM Rac1 associated GEF 1)
- TLN2 (talin 2)
- TRAPPC11 (trafficking protein particle complex subunit 11)
- TSC22D1 (TSC22 domain family member 1)
- TTN (titin)
- TTPAL (alpha tocopherol transfer protein like)
- TTR (transthyretin)
- XRCC2 (X-ray repair cross complementing 2)
- XRCC3 (X-ray repair cross complementing 3)
- ZNF232 (zinc finger protein 232)
- ZNF292 (zinc finger protein 292)
